microRNA set: RPL23AP2
Species: Homo sapiens
Database: miEAA, NPInter precursor

microRNAs (1):
- hsa-mir-196a-2
